GO term: arginyl-tRNA--protein transferase activity
Species: Xenopus tropicalis
Database: Gene Ontology annotations
Description: Catalysis of the reaction: an N-terminal L-alpha-aminoacyl-[protein] + L-arginyl-tRNA(Arg) = H+ + N-terminal L-arginyl-L-amino acid-[protein] + tRNA(Arg).
Identifier: GO:0004057
Synonyms: arginyl-tRNA protein transferase activity
Parent terms: is a aminoacyltransferase activity; is a catalytic activity, acting on a protein; is a catalytic activity, acting on a tRNA
Aspect: molecular function
Evidence codes: IBA biological aspect of ancestor; IEA electronic annotation

Genes annotated directly (1):
- ate1 (arginyltransferase 1): enables, IEA; IBA
